L-amino acid transport
Homo sapiens, Gene Ontology annotations

The directed movement of L-enantiomer amino acids into, out of or within a cell, or between cells, by means of some agent such as a transporter or pore.

Identifier: GO:0015807
Parent terms: is a amino acid transport; is a carboxylic acid transport; is a nitrogen compound transport
Child terms with annotated genes: L-glutamine transport (8); L-alanine transport (11); L-cystine transport (6); L-leucine transport (11); proline transport (9); L-serine transport (7); tyrosine transport (4); L-cysteine transport (3); L-glutamate import (25); L-lysine transport (11); L-histidine transport (4); L-alpha-amino acid transmembrane transport (63)
Aspect: biological process
Evidence codes: IDA direct assay; IEA electronic annotation

Genes annotated directly (3):
- SLC7A1 (solute carrier family 7 member 1): involved in, IDA (has input L-homoarginine; has target start location external side of plasma membrane; has target end location cytoplasmic side of plasma membrane) PMID:28684763
- SLC7A2 (solute carrier family 7 member 2): involved in, IDA (has input L-homoarginine; has target start location external side of plasma membrane; has target end location cytoplasmic side of plasma membrane) PMID:28684763
- SLC7A5 (solute carrier family 7 member 5): involved in, IEA

Further genes annotated to more specific terms (74):
SLC36A4, SLC43A1, SLC17A6, SLC1A3, SLC6A15, UCP2, SLC38A11, SLC1A2, SLC25A2, LLGL2, SLC22A2, SLC16A10, SLC6A17, SLC1A7, SLC38A9, SLC38A5, SLC38A10, CTNS, SLC25A29, SLC38A8, MFSD12, SLC7A7, SLC7A5P1, SLC36A1, SLC6A20,
SLC7A4, SLC25A22, SLC3A1, SLC66A1LP, SLC38A4, SLC7A3, SLC17A7, SLC1A1, SLC25A12, SLC3A2, VPS54, SLC36A2, TTYH3, SLC7A6, SLC7A10, SLC6A7, SFXN1, TTYH1, SLC47A1, SLC38A2, TTYH2, SLC1A4, SLC25A18, SLC7A13, SFXN3,
SLC15A4, SLC38A3, SLC66A1, SLC25A45, SLC38A6, CLN3, SLC38A1, SLC7A5P2, SLC1A5, ARL6IP5, SLC1A6, SLC43A2, SLC7A11, NTSR1, SLC25A15, SLC25A13, SLC17A8, PRAF2, SLC38A7, SLCO3A1, SLC7A9, SLC36A3, TMEM44, SLC7A8
